Organism: Mus musculus
Source: miEAA, miRTarBase mature

microRNAs (10):
mmu-miR-1195, mmu-miR-128-3p, mmu-miR-1928, mmu-miR-221-3p, mmu-miR-222-3p, mmu-miR-3089-5p, mmu-miR-3112-5p, mmu-miR-376c-3p, mmu-miR-665-3p, mmu-miR-804

microRNA set: Arvcf
